Organism: Homo sapiens
Source: KEA3, ARCHS4.coexp library
Content: genes co-expressed with the kinase across public RNA-seq samples

Co-expressed genes (300):
ZYX, PTPRE, LFNG, GPSM3, TGFB1, LAPTM5, NIBAN3, SPI1, SIGLEC14, ZNF316, THEMIS2, LRCH4, ZDHHC18, NUP210, PIGHP1, MYO15B, KLF16, SYMPK, SEPTIN9, OGFR, DENND4B, CD74, CORO7, WAS, NADK,
RUNX2, FAM193B, FAM78A, DPEP2, NCF4, ICAM3, BLK, AKNA, PPIAP2, TCIRG1, MED25, CARMIL2, FAM90A16, CYTH4, CARD11, WIPF1, MYD88, PARVG, LAT2, DOK3, PPP1R9B, RASSF5, TRABD, RNF166, ITGB2,
BTN3A1, MYO1F, DCAF15, CD300LB, ARHGEF2, WDTC1, ABHD17A, ALDH16A1, HLA-A, PITPNM1, RNF44, EFHD2, PPM1F, PIK3R5, PER1, SEPTIN6, NFAM1, KLF2, ENGASE, LYZ, ANKRD13D, ARRB2, ADCK5, ZBTB7B, FGD2,
ARHGAP30, ADAM8, TMC8, NOP53, MOGS, RCSD1, ABTB1, FMNL1, CYTH1, SLC12A9, PRKD2, MLLT6, PPP1R18, USF2, CYBA, ARHGAP25, PRAM1, UBALD2, WDFY4, PACS1, SH3BP5L, CLASRP, TMC6, PSD4, SASH3,
SNRNP70, ADGRE5, ATP2A3, LENG8, PLP2, FGD3, PBXIP1, SH3BP1, LSP1, RASGRP2, TTC7A, DGKQ, HDAC10, HSH2D, APOBR, XPO6, PTK2B, LYN, HLA-B, KLF13, RUBCNL, CNPY3, VASP, SIPA1, PPP1R12C,
GNAI2, RAB44, CIITA, RARA, ZNF276, KCNAB2, HLA-E, RIN3, IL4R, TLE5, MOB3A, NAPSB, ANXA11, NLRC5, ARHGAP45, HLA-DQB1, AHSA2P, MYO9B, KMT2B, CCDC88C, TMEM259, DNAH1, SAP25, CSF2RB, DNM2,
FES, DENND1C, TNFSF12-TNFSF13, REXO1, GMIP, NBEAL2, STAT5A, SF1, HLA-DPB1, GOLGA8N, ARAP1, UNC13D, FUT7, EVI2B, TUBGCP6, R3HDM4, CSK, CAPN15, IKZF1, IL16, DIAPH1, DOCK2, PSTPIP1, MAP4K1, TEP1,
RELT, ACCS, PARP10, GRK6, STK10, RASSF2, RPS11, TXNIP, LRRC25, PIK3CD, SPN, RASAL3, CORO1A, ARHGEF18, PTPN6, H1-10, GRK2, ATP5MC1P1, ARHGAP27, MPEG1, TMEM63A, DENND3, JUND, INPP5D, VAV1,
CCDC88B, MICAL1, PKN1, CSNK1G2, HCLS1, NLRP1, ARHGAP4, RPS6KA4, ALOX5, FBRSL1, PBX2, ARHGEF11, CFP, HLA-DMB, ADCY7, PPP6R1, RASGRP4, LILRA4, TAGAP, GIGYF1, PLCB2, FAM90A8, DGKZ, GLT1D1, EML3,
ABCA7, TBC1D10C, SIGIRR, SHKBP1, CD37, FAM53B, MEF2D, FRAT1, PLAC8, ANO9, LGALS9, MAPKAPK2, CTDSP1, LDB1, DNASE1L1, CXCR1, SMAP2, SBF1, GAK, ACAP1, FGR, CBFA2T3, SPSB3, UNC93B1, STAT5B,
DOCK8, ATP6V0E1P2, TADA2B, STAT6, RAC2, RIPOR2, SEL1L3, ELF4, TYK2, SEMA4D, STXBP2, HLA-C, PGGHG, LILRA1, S1PR4, RPS6KA1, IRF8, NRROS, FLOT2, ARHGEF1, PPP6R2, BAZ2A, ZAP70, INO80E, LIMD2,
ATG16L2, SUN2, MCL1, ANAPC2, ARHGAP9, SYTL1, MYO1G, RGS14, UBA7, IRF3, ITGAL, BOLA2P3, SYK, MRPS10P2, YPEL3, XAB2, TEPSIN, FBRS, EHBP1L1, MAP3K11, BTK, AKAP17A, MBOAT1, PRR14, CD4

Kinase: LTK (leukocyte receptor tyrosine kinase)
